Disease: primary progressive multiple sclerosis
Species: Caenorhabditis elegans
Database: Alliance of Genome Resources disease annotations
Description: A multiple sclerosis that is characterized by steady worsening of neurologic functioning, without any distinct relapses or periods of remission. The rate of progression may vary over time, with occasional plateaus or temporary improvements, but the progression is continuous.
Identifier: DOID:0050784
Synonyms: PPMS; primary-progressive MS; progressive remittent multiple sclerosis
Parent terms: is a multiple sclerosis
Evidence codes: IEA electronic annotation

Associated genes (10):
- wrt-8 (Warthog protein 8 N-product): marker via orthology, IEA based on SHH (Hsa)
- wrt-6 (Warthog protein 6 N-product): marker via orthology, IEA based on SHH (Hsa)
- wrt-4 (Warthog protein 4 N-product): marker via orthology, IEA based on SHH (Hsa)
- wrt-7 (Warthog protein 1): marker via orthology, IEA based on SHH (Hsa)
- wrt-1 (Warthog protein 1 N-product): marker via orthology, IEA based on SHH (Hsa)
- adt-1 (A disintegrin and metalloproteinase with thrombospondin motifs adt-1;Peptidase M12B domain-containing protein): implicated via orthology, IEA based on ADAMTS14 (Hsa)
- pgrn-1 (Granulins domain-containing protein): marker via orthology, IEA based on GRN (Hsa) | implicated via orthology, IEA based on GRN (Hsa)
- K03B8.6 (uncharacterized protein): marker via orthology, IEA based on MMP9 (Hsa)
- ace-2 (Carboxylic ester hydrolase): marker via orthology, IEA based on BCHE (Hsa)
- ace-1 (Acetylcholinesterase 1): marker via orthology, IEA based on BCHE (Hsa)
